Organism: Homo sapiens
Source: Enrichr library OMIM Expanded
Set type: genes associated with a disease
Resource: http://www.omim.org/downloads

Genes (88):
AHSG, PTK2, CREBBP, TSHB, NCOR2, AKAP13, HNF1A, RELA, SMAD1, HMGA2, EGFR, JAK1, CTNNB1, CXCR2, PLAG1, ARHGEF4, HR, HNF1B, PTPRK, PPARA, AA2, EP300, HDAC2, VIPR1, AXIN2,
HSP90AA1, POU2F1, AGA2, HNF4A, ARNT, ADCY5, STAT3, APC, GIPC1, RGS18, ADRB2, CRHR1, AGA3, AIP, ADCY1, CAV1, FUS, NFKB1, CREB1, CCND1, GNAQ, ADCY2, CAV3, ADORA2A, KPNA2,
MEN1, BUB1, TSHR, APMR2, PPP2CA, CEBPA, CDX2, LHCGR, IGF1R, NR2F1, PRKACA, GTF2B, CSNK2A2, CGA, LHB, TFAP2A, CSNK2A1, GNAI2, CDK1, PTPN13, IQGAP1, PIK3R1, GNAS, FOS, NHERF1,
THRA, DRD1, OPRD1, PTPRU, CLDN1, CTBP1, PTGIR, AFA1, AHR, JAK2, FOXN1, RBM28, DRD2

Gene set: alopecia
